Organism: Homo sapiens
Source: Harmonizome dataset DisGeNET Gene-Disease Associations
Set type: disease
Association: gene-disease associations curated from genetic association studies
Measurement: genetic association by data aggregation from genome-wide association and other genetic association studies

Genes (255):
AURKA, H3C8, NKX6-2, CRISP2, H3C3, PTAFR, AP5Z1, ATRX, GDNF, EGFR, TBATA, MT-CO2, APC, NF2, SULT1E1, CSMD2, RYBP, CDKN1B, NPY, GEMIN7, MGMT, ZAP70, SMARCA2, MTDH, PDGFRA,
ADM, MAPK1, DUX4, SLC9A1, TIMP4, BRAF, KLF6, H3-3A, COX8A, TUBB3, KIAA1549, CA9, SOX10, EPHB2, CTNNB1, HEY1, DUSP2, ANXA1, UGT8, NDC80, NAPRT, OLIG2, DERL1, PPP1R2C, RASA1,
AFF2, PTPN6, H3C1, CCND1, PCNA, IL2, PIK3CG, IGFBP2, BEX2, NES, SOX2, MINDY3, HES1, HSPG2, ENO2, MDM2, LRIG1, CDKN2B, DAP, ZAR1, MET, H3C7, ACTB, TSPAN33, SYP,
H3C2, GPR158, INA, SLC1A1, BICRA, MSH6, CAV1, PTEN, PRSS55, PIK3CD, MAL2, H3C11, MRPL28, MXD4, SYN1, ARHGAP24, CSPG4, CA8, DTX1, OLIG1, MAFK, SST, PTCH2, MCM6, GSTT1,
SULT2A1, MYT1L, RGS6, DCX, NT5C, CNTN2, CDH1, FGF2, ARHGEF16, CDKN2A, VEGFA, ERCC2, GLS2, ARHGAP35, SNCB, LHX3, BTG2, GPR162, POT1, CFL1, PTPRZ1, GFAP, H3C6, IL2RB, PRDM2,
ATN1, AJAP1, FUBP1, NOP53, GDF15, CHI3L1, SLC2A1, IL13, NOS1, PDE3B, RAB3D, PLG, HMGB1, ATAD2B, H3C10, SUB1, FOXP3, SMARCA4, PARVG, IDH2, PAX6, TNF, PDGFA, PLA2G4C, NOTCH1,
CDK4, DAPK1, TSC22D1, LGALS3, ETV4, MIB1, S100A4, CDK2, TP53, CACNA1F, UBE2I, NOS2, CNTNAP2, ZNF197, CPE, PEG3, GLUL, MKI67, CSE1L, DES, TNC, LRIG2, AKT1, THBS1, IGF2BP3,
DNASE1, EMP3, VIM, MELK, PTGS2, EDIL3, DMBT1, MMUT, ACLY, H3C4, MBP, RAD54L, SLC5A8, TP73, BCL2, SPZ1, PIK3CB, FGFR1, CNTNAP1, CUL3, LAMTOR1, CD63, NKX2-2, PSMG1, STAR,
ATRAID, REST, RAC1, CD34, NXT1, FXN, SOX17, MAP3K8, HES6, CIB1, TYK2, HPSE, DIRAS3, TNR, RB1, POU3F1, PLA2G4A, CDKN2C, RIMS2, LGALS1, EPAS1, CREB1, ITGA2B, DYRK1A, PIK3CA,
TERT, LATS2, ASCL1, H3-3B, IDH1, EZH2, CITED4, EEF1E1, CCNO, HNRNPA1, BCAN, CNP, ANKRD1, NOTCH2, TPPP2, BIRC5, KIF1B, CD99, SDHB, ADAM12, H3C12, CIC, PSMA5, PLCB1, ARPP21,
TYROBP, ADCYAP1R1, FLT1, ZNF296, DSC3

Gene list: Well Differentiated Oligodendroglioma
Link: https://www.disgenet.org/browser/0/1/0/C0751396
